Gene set: MONOMAC1 HAEMATOPOIETIC AND LYMPHOID TISSUE
Species: Homo sapiens
Database: Enrichr library Cancer Cell Line Encyclopedia
Set type: genes highly expressed in a cancer cell line relative to other lines
Resource: https://portals.broadinstitute.org/ccle/home

Genes (341):
KCNE1, ZNF516, FUT7, NKG7, DKK2, ZNF438, MS4A6A, CD300LB, LOC643201, PAN3, AIF1, LOC80054, CD300C, DPEP3, CHST13, CNR2, EMILIN2, AP5B1, LPL, AZU1, ALPK3, CCR1, MSS51, H6PD, IRF8,
RPA4, COLQ, PTGDS, PRLR, HVCN1, RNASE3, SLC22A15, SFRP2, IL3RA, PLPPR3, LOC283143, CLEC11A, PDE7A, ARMH1, CFAP119, SIGLEC17P, CYBB, HTRA3, LILRA2, KLHDC7B, AKR7A2, CD84, TIFAB, SIRPB2, C1orf162,
TLR8, CCNA1, ATP23, FGR, TIPE2, ITGAL, LOC100286925, AOAH, SPN, LILRB4, LOC100506585, CEBPE, SPATA9, NLRP3, PECAM1, PLD4, CD33, LINC00921, ADAMDEC1, AK2, CDKN2A-AS1, LOC100128751, TMEM121B, TAS2R10, LRRC8C,
TSPOAP1, MYO15B, CDHR1, MFSD1, PRKCB, SLITRK4, PARVG, MILR1, LTC4S, NXF3, LOC100302650, HSH2D, MLC1, LINC03040, MMRN1, LOC84989, C2, LOC100506882, SPART-AS1, GIPC2, RGS18, GPR85, LOC100288432, CEBPA, KIAA0930,
SIRPB1, CD244, PRAM1, ITGA7, CIDEB, KCNN2, LOC100507309, ADA2, PROK2, RNF175, HAL, NCAM2, LRMDA, TLR2, LOC151174, SEL1L2, LRRC8C-DT, LOC100505908, BIN2, CD93, GAPT, TASL, CSF3R, SNX20, NRG4,
HSF5, S1PR3, RAB37, BARX1, APOBR, ITGAX, ABCC6, HAPLN4, LOC283663, MCEMP1, CHI3L1, GPR84, DEFB1, PRSS30P, EVI2B, TDRD9, CTSW, CACNA2D4, CD300A, ST3GAL3, CLCN7, LOC100652791, CARD9, PRTN3, AOC1,
LOC100130581, LOC153684, MS4A7, PPP1R27, ATP9B, SERPINB8, MPEG1, ZEB2, SPNS3, TFAP2E, LOC283050, RASGRP4, LTB4R, ZNF521, STAR, LPAR4, MYO1G, CD300LF, RNASE2, ALOX5AP, CCR2, TFEC, DNAJC5B, MYH6, CYSLTR1,
CX3CR1, MS4A4A, ORM2, SERPINB10, RNASE2CP, LOC100505500, TNFSF13B, FRY, FLT3, UPK3A, SLC26A8, LOC390940, NOD2, EFCAB13, NIPSNAP3B, LAMP5, FAAH, ANKRD35, TGM5, ROR2, PDE3B, ORM1, UPB1, SEMA3G, ADPGK,
LOC728537, MIR646HG, MPO, CD1D, RRN3P2, HCK, CDC14A, SHISAL2A, TSGA10, PHF7, CCL5, CD180, ATG16L2, SLC66A1, TYROBP, CELA1, SIGLEC7, ATG7, UCN, LOC286367, HNRNPU, TREM1, KCNE5, SUCNR1, MS4A3,
RBKS, ATP8B4, FIGN, CCL23, P2RX1, LOC157627, LOC100130992, JMJD1C, PDE6G, DRC8, XK, LOC100507642, PILRA, WDR91, ZNF763, ADGRA2, FUT4, RHOBTB2, LAIR1, THBS4, ACRBP, IGSF6, FRY-AS1, PSTPIP1, MICU1,
C8orf44, PTAFR, CTDP1, CLEC12A, LRG1, SNAI3-AS1, LOC339524, CLASP2, PARL, NFAM1, TRPC2, LYZ, CXCR2, SERPINI2, IRAK3, C3AR1, PLIN4, GPR183, TBXAS1, LOC643072, PCP2, F13A1, PAN3-AS1, ELANE, IL12RB2,
RNASE6, NAALADL1, TNN, FCER2, NAPSB, MS4A14, ZNF503-AS1, NFE2, CFD, SIRPD, PIWIL4, HRC, NUDT7, IL17RA, ANP32A-IT1, MEF2D, LOC401320, MST1, LY86, AGO4, RET, TSKS, LOC100271722, PNPLA1, NUP214,
LAIR2, SIGLEC5, IZUMO2, CLTCL1, LOC440993, FCER1G, SLC22A16, WDR49, LOC100506776, LOC100130872, LOC100507525, SLA, TPSAB1, AGT, P2RX7, LST1, SIRAL2, PHKA2, SLC15A2, MNDA, NMUR1, DCANP1, ENPP6, IL12RB1, COL23A1,
CAT, DPEP2, MYO1F, DEPDC5, SPI1, CACNA2D3, CTSG, LRRC25, LOC100506268, CST7, PLEK, GPR18, NLRC4, VIT, HP, B3GNT8
